Organism: Arabidopsis thaliana
Source: Gene Ontology annotations
Aspect: molecular function
Evidence codes: EXP inferred from experiment; IBA biological aspect of ancestor; IEA electronic annotation; IGI genetic interaction

Genes annotated directly (1):
- PYD2 (pyrimidine 2): enables, IGI with NCBI_gi:7769065 PMID:12626710; EXP PMID:19413687; IEA; IBA

GO term: dihydropyrimidinase activity
Catalysis of the reaction: 5,6-dihydrouracil + H2O = 3-ureidopropionate.
Identifier: GO:0004157
Parent terms: is a hydrolase activity, acting on carbon-nitrogen (but not peptide) bonds, in cyclic amides
